Organism: Homo sapiens
Source: Enrichr library DisGeNET
Set type: genes associated with a disease
Resource: https://www.disgenet.org

Genes (56):
AGT APC APRT BRCA1 BRCA2 CAB39 CDC37 CDK15 CDK16 CDKN2A CDX2 CILK1 CPAP CTNNB1 CYP2B6 DEFA5 EGFR F2R FAP FNDC3A HSP90AA1 INHA KRAS LIAS MAP2K4
MAP3K14 MARK1 MARK2 MARK4 MSH6 MT-CO2 MTOR MYH11 NR1I2 ODC1 PBK PPFIA1 PRKACG PRKAR1A PTEN PTGS2 PWAR1 REN SGSM3 SLC25A21 SLC52A2 SMAD2 SMAD4 SMARCA4 STK11
STK11IP STRADA TLK1 TP53 TSC2 WNT5A

Gene set: Peutz-Jeghers Syndrome
